Gene set: HCC1187 (part 1 of 2)
Species: Homo sapiens
Database: Harmonizome dataset Heiser et al., PNAS, 2011 Cell Line Gene Expression Profiles
Description: disease: primary ductal carcinoma (Cell Line Ontology, CLO_0003632)
Set type: cell line
Association: gene-cell line associations by differential expression of gene across cell lines
Measurement: gene expression by microarray

High expression (2035):
ITGA9, ITGA7, CHST1, SLC18A2, ADRA2A, KCNA2, INSL6, FOXP4, ACSBG1, SCUBE1, SLCO2B1, EGR2, CCL19, DAB1, CAMK2B, OR9A2, MAMDC2, DAPK2, EBF3, ODAM, KEL, ELN, TSPAN18, ACSM3, SLITRK4,
PUM1, SLCO5A1, HEPACAM, NEFH, APCDD1, EPHB6, S100A7A, IKZF1, GRIN2A, MOGAT2, SFTPC, IRS4, TRPV5, LBP, RSPO1, NOL4, LRRC55, TBX18, PNMA5, PI15, IL11RA, NTRK3, PRKAG3, GABRB2, FAM124A,
HAPLN3, DTX1, TLR7, PLEKHA4, SLC9A3, CSN3, THSD7B, STAC2, VSIG4, GBGT1, LIPG, FBLN5, WNK2, PGLYRP4, BCL11A, TACR1, GLP1R, SEMA5B, LGI3, TMEFF1, VASH1, ZBTB44, USP49, GPC2, PTGDR,
VSNL1, ADAM7, NID2, MEN1, PLEKHO1, CLIP2, SMAD7, COCH, SEMA6C, RCOR2, SSBP3, ADAMTS8, SH2B2, LY6D, S100A7, STK40, RALGDS, CCDC3, MTTP, KHDRBS1, TIPE3, ADAMTS17, VANGL2, IRF1, LRP8,
EMID1, MMACHC, PKNOX2, LOXL1, SMAD1, CTSS, CRISPLD2, ADSS1, EHD1, ETV3, PABIR3, CKAP5, CREB5, STAT5A, AFAP1L2, CLSTN3, HESX1, PGM1, SETBP1, ELF5, HMBOX1, SYN2, EPB41, RNF214, PILRA,
GRB10, SOX11, SIX1, PLXNA2, GPX7, CNOT12, BARX2, NASP, SMARCA4, EFNA2, ANKS1A, SLCO2A1, GMEB1, SUSD4, HIP1, ZMYM4, LST1, POU2F3, MAF, ARNT, MAGED4B, ZNF362, CDH23, VPS45, OPTN,
EMILIN2, ZNF358, LGALS9, POGZ, SNIP1, COL25A1, RASSF5, CCDC28B, ETV7, PHF21A, ZMYM3, KPNA6, GAB2, MAGOH, NUDT5, HTR4, FAM53B, VCAM1, FOXC1, ZNF711, GAL3ST4, IFNGR1, IL18BP, ROR1, MMP24,
CSTF3, PRUNE1, ATP2B3, ZMIZ2, SLC43A1, MRGPRX1, VPS26B, DOCK7, ETV6, FTHL17, USP33, NGFR, DNAJB5, TPR, SETDB1, PRAME, OR5L2, SORBS3, GNL2, PSMB2, TNFRSF1B, L3MBTL4, TAFA3, TNFSF18, BICC1,
PI4KB, EMILIN3, KBTBD3, PTN, SLC45A4, SLC35E2A, NFIX, CCDC77, GDI2, FOLR2, SH2D1A, NAV2, IQCF2, ZNF660, CCL8, GRIN2C, TNFRSF14, SORCS2, TAPBP, ALPK3, BBOX1, MSI1, DNAH10, LRRC7, OR6W1P,
COL27A1, MAGEB4, JCAD, CBL, TERT, TEAD2, GOLPH3L, BTN3A3, PDE9A, PGD, SLC43A2, BUD13, TEX15, ENTPD2, ZNF713, APH1A, KIF1B, SLC22A20P, ZC3H12B, RASL11B, INTS5, VPS72, ACBD7, KLHL7, GLDN,
ZYG11B, RSBN1L, PEF1, UBQLN2, USF1, IGLV3-1, ACP2, DNASE1L3, KRTAP21-1, RARRES2, HSPA14, MEGF8, BAHCC1, BTF3L4, TRIM22, NRDC, SMO, ICOSLG, ZMIZ1, DGAT2, LTBP2, FXYD6, NKD1, TPP2, ITIH4,
SRPK1, OR2AG1, ESPN, TRAPPC3, RAVER2, RFPL3, CTSK, GMDS, RIOK1, ESPNP, BCL2L14, IL17RD, TMEM161A, RNF122, LENEP, MED20, OR6K6, PRPF18, SIPA1, GTF2I, NFYA, FBLN1, NR1H3, SNPH, NRN1,
CDCA8, LRRC42, ENG, SYNPO, EP400P1, NCAPD3, SEMA4D, PAN3, VDR, LRP6, RTN3, TRERF1, CRHR1, TNC, MED25, ME2, KLK7, SCNM1, SUV39H2, TMOD4, GPR146, GALT, SCN4A, CADM1, LRRC40,
GDF10, RNF180, DRP2, AKAP3, DOK6, SNCAIP, SSTR1, EDIL3, RGS6, MAP2K6, NTRK2, APCDD1L, GFRA3, APOE, NSD2, GDF6, SLIT3, CPT1C, SRD5A2, CTAG1B, MLXIPL, ORM2, CPXM1, PLCL1, ST6GAL2,
CYP2C18, CLIC5, SPON1, FREM1, LTF, ALX4, TMEM78, BGN, ST8SIA2, CSF1R, ECEL1, KIF1A, SLC25A42, KCNN3, INTS9, ADD2, TTC3, ARHGDIG, IRX6, WIPF3, BAZ1B, DHCR7, CEP192, ARHGAP6, MAGEE1,
TCF7L1, STAT5B, KRTAP5-9, DAND5, PNLDC1, BTN3A1, TTYH3, REEP2, DYM, DIPK1B, RBM17, WHR1, INPP5B, SP6, SGK2, INCENP, NRIP3, DAAM2, GPR84, NDE1, MRPS21, SF1, IL15RA, NR1I3, RNF144A,
ADPRS, SLC29A4, SIX4, MED12, ABCC1, SCN5A, MEX3C, ANP32E, EIF3F, PDIA2, ZNF691, PEX5, ZNF441, NET1, CHERP, ARHGAP30, RFX1, LIMD2, DMTF1, PPP3CC, SP7, RPP38, MRPL16, AASS, CADM4,
RANBP3, IKBKE, SMARCC1, CD79B, GPSM1, TNPO2, SLC1A1, BRWD3, FUT7, HEPH, TULP3, DCHS1, NONO, ELAC1, MTMR8, OR2F2, ABL1, NLRP14, KIF21B, TNFAIP3, ZNF519, GPHRB, GLI3, SLC23A2, NUP160,
OCRL, MASP2, KCNMB4, IL12A, GRAMD1A, DMAP1, CHI3L2, CCDC88C, ELAVL1, SLC6A16, ILF3, DIP2C, SLC39A14, ZNF684, RAP2A, MARCKSL1, EVC2, USP20, VASH2, PDLIM2, RASA4, CRYAB, MAPK14, PRKACA, TUT1,
TRAV20, MAPK10, ZMYM2, ZNF195, TNFSF15, CR1, CTBP2, CARM1, PTPRF, ZNF618, ARL5B, TCEAL2, KIAA1958, IER2, SPOCK2, JMJD1C, SETX, BPHL, SH3GL2, TRIM5, HUNK, DCLRE1C, WTIP, TNNT2, APOLD1,
ST14, ATP11C, GPBP1L1, FAM120C, HPCAL4, CITED1, QSER1, PROM1, NUDT3, THOC1, SGCD, CNIH2, CYYR1, KLRG1, ANKRD16, ZNF738, RFPL1, NKX3-1, HIVEP3, ZNF71, LAMP3, FMO1, RELB, FGFR1, PI16,
EPHB4, XAB2, C1GALT1, ARHGAP20, MIB1, LRRC4, RCOR1, CTAG2, MTMR11, CHD1L, ERRFI1, ZNF117, KCNQ4, GUCY1B1, CASP1, OR1K1, TNFAIP2, FBH1, XIRP2, TTC9C, RBM8A, DPYSL4, ZNF783, TAF6L, TCEAL9,
B4GALNT4, ABCB7, BMP1, DEFB131A, PLEKHG2, TDH, PPP1R1A, ZNF560, ZNF202, ANKH, CDK5RAP2, STRA6, AHDC1, TRIM24, ITGB1BP2, GABRP, FOXK1, PSMB4, SF3B4, LRRC41, KHSRP, POR, ZNF562, UBE4B, CCKBR,
TRRAP, TUT4, VKORC1L1, MAN2B1, POU2AF1, KATNA1, MFAP2, RBBP4, FGD1, POLR3D, NHSL3, CRTC1, PIP5K1A, TAPBPL, DHTKD1, SMCHD1, CYP1B1, SLC7A4, REC8, USP42, ANKRD26, GLA, DAGLB, AGPAT3, IL27RA,
CD180, CELP, IL33, CCL2, TPH1, CRISPLD1, TF, PCDH11X, PCDH11Y, BAALC, PKHD1, NSUN6, CDH22, CD82, ADAMTS7, CYP27A1, ADRA1D, MYH10, SYT7, TSPAN14, CASP2, KRAS, FZD9, OLFM4, NPHP4,
PDGFRA, AP4M1, CCDC33, MDK, OLFML2B, IFI44, PML, CDC42SE1, BOC, EZH2, PRPF3, STAG2, BCL9, NISCH, RASGRP2, CPT2, YJU2B, TUBB2B, HVCN1, INPP5E, PCSK9, ZNF792, ZBTB3, DGKH, CEL,
CLDN11, PCM1, MLLT1, PKP1, MRE11, PDGFRB, LONRF1, ZNF250, DEFB121, SEPHS1, ELL, NOP53, GRK4, SCARA3, TTLL4, DYDC2, TSPYL2, HNRNPC, SLC26A10P, PNLIPRP2, SH2D4B, KLF15, PHF11, RBM38, TNFSF13B,
PRDM15, TLX1, SLC14A2, CNTFR, SUMO4, ARMCX1, FNBP4, ATP11A, H2AC21, CALR, RPS11, TC2N, ZNF777, TAF11, ZNF714, PDCL2, SHF, NDUFS5, CUL5, BTN3A2, CCDC15, EFNA5, NR3C1, TNF, CSNK1G2,
CCNB3, STIL, GINS1, PECAM1, TEAD4, TRPC7, SIN3B, BTN2A2, PBX2, HLA-B, NXF1, ZNF627, DEFB1, L3MBTL3, TIA1, IFNA4, NHS, FRMD8, PELI1, FBXO39, GUCY1A1, HMGN4, NMUR1, SH3BP2, ZFYVE9,
PLAA, NBPF10, ATP5F1A, STAG3, SACK1A, RIMS3, PLXDC2, OR52N4, EPSTI1, RFXANK, ZNF608, PODXL2, TUB, MYSM1, SLC15A3, ZKSCAN3, VPS13A, KCNH8, RPL28, FURIN, UPF2, PDZD4, PHF13, HLA-F, KCNV1,
ZRANB2, GPRASP1, MACROH2A2, SMAD4, KLHL26, ING1, ADCY1, DDX24, MTA1, BCORL1, ST6GALNAC6, ZDHHC5, RFPL3S, ZNF782, LTBR, ZNF273, CAGE1, OR5L1, FSD1L, CIITA, USP6NL, RNF213, ADAMTS9, KLRD1, CUL4A,
RAD54L, ZNF493, XPO7, IL7, KIF18A, SMCP, NOTCH3, DIRAS3, WRN, ABLIM2, MAP7D2, RAB11B, PRICKLE1, ERCC5, OR7C2, HUWE1, CDK8, GCDH, NLGN3, OTUB1, MRPL9, CARTPT, POFUT3, PARP14, SP4,
YPEL2, WIPI2, HYOU1, OR56B4, CHD4, PCYOX1L, OR8B2, LRG1, FAM20B, LRRC47, FOXI1, FAM76B, CENPF, API5, HDHD2, TM9SF4, TSC22D4, PPIF, SAMHD1, STK25, TAF1, TCIRG1, ATRX, MPHOSPH8, UBE2L6,
TCF3, TMEM39B, KLHL25, DDN, NEDD9, ORM1, CHIA, PARP12, TAF7L, MOGAT1, ZNF124, SLC25A37, TSPAN33, RLF, FABP3, BRD3, CEP295, LRRC34, BYSL, DEFB108B, KIFAP3, NELL2, POLR3A, RNF8, POM121,
TCEAL8, SNTA1, IGLV7-46, AQP1, GNG3, CD163L1, NOTCH1, XRN2, ADAMTS5, DPT, KIT, DSG1, PLXNB3, PIAS2, MARK2, ATRNL1, LETM1, USE1, SNRPA, ARL9, SLC34A2, CYP2E1, SEPTIN6, EDNRA, PIK3AP1,
KHDRBS2, IL36R, LGR5, DAB2IP, ADGRF5, PIK3C3, NAPB, IGSF1, UBE2D1, FAM53A, TNFRSF19, RAB9B, RPS24, SNAPC4, WFDC2, KRT79, OR51M1, L1CAM, ZNF384, MUSTN1, HDAC8, KCTD13, C2, MEP1B, ZNF333,
PARD6G, ZNF107, SV2B, LBR, TNKS, TAF1L, CHD7, ZNF8, ARHGEF7, AGBL4, ASXL1, RPS25, KIF2C, PGLYRP3, NUP210L, SH3PXD2B, LYSMD1, SVIL, PTPRA, TARS2, UQCRH, DMP1, FRS3, VHL, INGX,
OPRPN, RASGEF1B, ANKRD12, GDF1, LRRC3B, CLP1, PHC2, SH3BP5, GGA2, KCND2, CPNE5, PRKAB2, AXIN2, ACTL8, PIK3R3, ACSM2A, B3GNT2, ZNF431, ZNF471, RERG, ZNF3, FBXL19, KRTAP5-5, SDK1, AKR1A1,
MAST2, RELA, ZNF121, ZNF610, CDC123, PCNA, STMN1, ATF5, PDCD2L, PCDHA8, MIB2, MAP6, MCM7, ARHGAP28, SPNS2, CAMSAP1, CDC42BPG, TMCC2, ZNF687, SBK1, LCE1A, SGPP2, TCF7L2, PARP8, ZNF146,
KRI1, PDCL, NBPF14, TMEM31, ZNF397, NDC80, NHLH1, KCNK17, DZIP1, FAM89B, OR8G2P, WEE1, ZNF56P, ZC3HAV1, PAFAH1B2, ANKRD13B, YAP1, TACC3, PNPLA6, CNOT3, ZNF92, MAPK8, LSM4, IQCN, NAP1L3,
USF2, RBBP6, ASB12, HES4, RNF150, RIGI, HECW2, RAVER1, HCRTR1, TTC7B, FNDC3A, CD226, USP1, AKAP8L, ZNF496, NPM2, UCHL1, APBA2, B4GALT3, ZNF251, SRPK2, EXOC2, KRTAP13-1, HEMGN, YWHAG,
OR13C4, PPP3CB, PARP15, ASPM, RORB, LPL, MTRF1, BACE1, CST9L, GTF3C5, ZCCHC17, MRPL4, TNN, SYNJ2, KLHDC7B, CXCL16, MARF1, CCL1, PANK2, TLR3, PUS3, OLFM2, MCM10, GPR153, HCP5,
THOC2, GATAD2A, FCGR1A, ZBED3, TYK2, RRAGD, RCAN2, ZNF282, ZNF708, EDA, TMEM74, PBRM1, GTF2E2, NFATC3, NUP153, FOXM1, ATF7, MEOX1, TMEM98, TP53, MAGEB1, PHF2, NBPF8, IFRD1, ZNF430,
HIVEP1, MED17, RTN4R, PTCHD1, MX1, ALKBH4, ZNF746, SFT2D2, PACS2, ANKRD27, VPREB3, SAMD9L, SLC25A23, LGALS13, AFF2, AP3B2, LYPD1, ZNF490, ZBTB46, FMO6P, LGR6, GAK, MARK4, MORN3, UPF3A,
SCMH1, ALG6, YLPM1, CNTN5, TXNDC16, CD14, PDZK1IP1, MMP14, CEP72, MFGE8, ZDHHC15, RASL10B, COL6A3, CAMKV, STAP2, SLC24A3, COL3A1, DACH2, GRM8, ZNF138, GPT2, KRTAP6-3, RABGGTB, CLDN15, ZNF16,
SULF1, ZNF254, RBM4B, FAM27E3, SNX27, PLEKHG5, DERL3, COPB1, RHBDL2, ZBTB48, KLHL21, DLG5, TPST1, UNC5B, NFRKB, EPHB1, TAF5, ERICH1, DIAPH2, ZNF114, LY6G5B, HADH, TOP2B, DEFB110, SSR1,
USP2, PAPSS1, PLD3, CD69, CEP350, TCF7, BOLA1, FKBP6, NEXMIF, NFYC, BEX3, YPEL1, PDIA4, KLK10, FRMD4A, MAP2K7, OTOP1, NRF1, GRIP1, RAB6B, LCE5A, BTN2A1, ASS1, ZNF550, MARK1,
SEC61A2, HMOX1, GPI, CAMKK2, P2RY11, ATG4D, WNT16, FGFR1OP2, GDPD5, SPTBN2, MAP3K11, RFPL4B, ZNF383, MYOZ3, POU2F1, ZNF695, MAP4K2, SIGLEC7, METTL9, IPO9, TMEM79, CWC15, MRGPRE, ZNF184, RAB40A,
RCC2, SLC6A8, COL16A1, NUMB, ZSCAN16, CCNJ, BIN2, ZBTB33, METTL4, SAA4, STX10, ZNF345, RSF1, AKNA, ABCG4, OBSCN, NTAN1, CPSF4, OR10Q1, GTPBP3, EBPL, RNF138, KPNA3, IFI27, PLN,
SOX30, MTA2, KLK6, CPSF1, CASZ1, SUCNR1, PPP2R1B, TRIM69, FBLN2, ARHGEF19, MC1R, TOP1MT, E2F3, ZNF793, KTI12, CAND2, SS18, RALBP1, PAK5, SIRAL1, AP2A1, COP1, BCL9L, MFHAS1, CC2D1B,
GAS6, OR4D2, NPC2, WDR37, SFPQ, KLHL32, PRIMA1, MBD1, PNCK, SPSB1, PLAAT4, GZMH, ZNF101, ATF3, TTL, CD37, IFI44L, CEACAM19, TENT5C, GCNA, SLC22A10, DRD5P1, RGMA, GTPBP4, ACSM2B,
ZFHX2, RUNX2, POLR2B, PANK4, ZNF212, PELI2, SLC6A11, TGIF2, BRD4, CENPI, FOLH1, SAAL1, H3C14, KCNJ5, ARHGAP17, KREMEN2, TFAP2E, SESN3, LRP1, DCUN1D5, UNC93A, ZDHHC14, PRSS21, SEMA6A, IDI1,
NXPH4, STK38, USP14, RASL10A, SEPTIN5, ARHGEF9, LMNB1, NUDCD3, UBQLNL, DNMT1, DNM1, NSMCE3, SERPINB9, POLD3, ATP5F1C, PCID2, BPNT1, OR56B1, ZNF682, TTC13, GFRA1, FLAD1, PDE1B, PTGIS, SERPINH1,
SULT1E1, LRRN1, OR1S2, USP47, FOXO1, PRPF31, C1RL, DUXA, PLEKHH3, TMEM51, DENND2B, CILP2, FASTKD5, HDX, ZNF791, CRIPAK, SAP130, RNMT, SF3A2, HYAL1, ZNF253, PCBP4, APOC1, GNB1, KALRN,
SLC35F1, LRP3, ANKIB1, IL22RA1, CARD9, SMAD2, ZNF492, PSPN, KMT5C, NADK, TSPAN9, SLC6A10P, CHEK2, KCNB1, PLAGL2, FOXG1, ZDHHC20, CUL1, PLA2G4E, SLN, ARCN1, DNAJC9, ACAD8, CWF19L2, CORO1A,
RSAD2, CCNB1IP1, BICRA, MGAT3, DNM2, TAF4B, CHRNA10, NPPC, RFX5, DUSP22, PDZRN3, ZNF584, GP1BA, RIC3, CAMTA1, PIWIL2, PPP1R12B, IQCC, ESPL1, KCNA10, CDCA5, CTRC, SUPV3L1, DEFB104A, SNX19,
ARHGAP22, FRAS1, ZNF543, CXXC1, R3HDM1, XPNPEP2, NEK3, PRMT1, ZNF567, C1S, ACAA2, TLR2, SV2C, CLEC4D, WNT4, NLGN2, UBE2J2, BEX2, RNF216, ALDH1L2, ARRB1, ANKRD7, ASPNAT, ADAM11, CLK2,
TSPAN6, HGF, CTNND1, STAM, GANAB, EVX1, SPTB, B4GALT2, DPYSL3, RUNDC3B, STX17, ZSCAN2, RPL10L, CDC25B, HOXD13, SYVN1, MED19, DMRTC1, KIN, P3H1, CEP170, RUFY4, OR52H1, TBC1D22B, OR6C76,
STX5, FOXN4, DAPK1, PDS5B, PIK3C2A, DNM3, YBX1, C1QTNF1, SSRP1, PRKD2, H2AX, BPI, DEFA3, SMARCA2, ZNF133, CHEK1, TTC28, CDS2, ZNF85, LCK, BAIAP2L1, ACADL, DNHD1, GDAP2, ZNF677,
AMPH, IKZF4, FLRT1, FOXRED1, DMBX1, KLHL24, RRAGB, GRIK2, MAST3, IPO13, LRFN4, PVRIG, PLA2G2F, TECTB, CLEC7A, RAD51AP1, CCNE1, ZNF789, REEP4, RCOR3, PLEKHA8, AQP7P2, STK35, SND1, GATAD2B,
SCP2, MAN1A1, LRRTM2, PLSCR2, ACSL5, NMNAT1, HEYL, LRGUK, KRABD5, LRP5, PRKDC, SLC6A9, WIZ, MORF4L2, MLF2, UHRF2, ZNF320, PPME1, ZNF271P, ATP13A1, POGK, RPS28, CKAP2, XIRP1, RBM41,
MECP2, POLR2G, CLASP1, DDIT4L, H2BC15, BATF2, SKP2, FOXQ1, PLTP, CYP19A1, RXRA, MAPK4, THRAP3, GHRL, MTCH2, CLC, ZW10, EIF4EBP2, ARHGEF10L, ZC3H3, DCUN1D2, ZNF93, YARS1, PEX14, CITED4,
INSR, OR51E1, MYLK2, FRZB, KLK5, ZDHHC9, NFE2, OR8H3, LRCH4, ALDH5A1, TAF8, LCE3B, ACTL7A, CC2D1A, OGA, FADS2, ZNF286A, TMEM81, ZNF750, TAP2, SPATA1, PTPN12, CTNNBIP1, SKI, ZNF667,
LAP3, BOLL, SAC3D1, ACAN, PCDHA5, MTCH1, PTGER2, ERMAP, DLX2, SMC1A, MCF2L, DENND1A, FDX1, ZNF275, PABPC5, PKN3, SMIM43, RFX3, CCKAR, EGFLAM, NPY2R, RBM7, WAS, WNK3, DFFB,
IL12B, OR4D6, ZNF433, MMP7, ZBTB7C, TNRC6A, B3GALT6, HNRNPA2B1, TUBGCP3, CLSPN, DYNC1H1, RPL27A, SEPTIN3, OGT, OAF, GABPA, ZNF420, FCGBP, MRPS15, MCL1, CAMK1D, FCHSD2, DNAJC3, TTF2, HECA,
CNTF, ELP4, ENSA, CPAMD8, RTP4, TRAF3, KIF15, WHRN, EPHA7, GRAP2, LRRC4C, NCAPD2, ARMCX5, MGA, SLC12A1, PILRB, RPS15A, UBE2R2, MEST, LRFN1, RGS7BP, CPAP, MPPED2, NMBR, CCDC25,
TP53I11, CCNL2, BRD10, MRPS16, NLN, PRDM10, SLBP, ZNF442, RPS13, TIMD4, NIPSNAP3B, FREM3, TMEM183A, KLHL17, UBL5, PHF8, FDFT1, TMEM38A, ZNF875, TFAP4, CCND3, TMEM132E, PRPF38A, CHCHD1, CHST9,
KRTAP12-1, RPS8, SLITRK1, PDXK, HOMER3, RFC2, ZNF66, TMTC4, OR5K1, FAT2, RPS5, EPHB2, EDN2, RCE1, NKX2-5, FAM32A, SSH2, BTNL2, MAGEA11, MMP12, SRPRA, FKBP1A, TMEM123, POT1, PLEKHG6
